Organism: Homo sapiens
Source: Harmonizome dataset HuBMAP ASCT+B Annotations
Set type: cell type
Association: gene-cell type associations from curated genetic association studies
Measurement: association by various assays and literature curation

Genes (12):
MARCO, CYP27A1, MRC1, PTPRC, PPARG, CCL3, CORO1A, FABP4, SIGLEC1, CD163, CD53, CD68

Set: Respiratory system_CT1_alveolar macrophage CCL3+
Link: http://purl.obolibrary.org/obo/CL_4033041
